Disease: Bardet-Biedl syndrome 7
Species: Mus musculus
Database: Alliance of Genome Resources disease annotations
Description: A Bardet-Biedl syndrome characterized by retinitis pigmentosa, postaxial polydactyly, impaired intellectual development, obesity, renal anomalies, and hypogenitalism that has material basis in homozygous mutation in the BBS7 gene on chromosome 4q27.
Identifier: DOID:0110129
Synonyms: BBS7; BBS7-RELATED CILIOPATHY; BBS7-related condition
Parent terms: is a Bardet-Biedl syndrome
Evidence codes: IEA electronic annotation; TAS traceable author statement

Associated genes (1):
- Bbs7 (Bardet-Biedl syndrome 7): implicated, TAS (Bbs7<tm1Vcs>) PMID:23572516 | implicated via orthology, IEA based on BBS7 (Hsa)
